RRM2
Homo sapiens, miEAA, miRTarBase mature

microRNAs (99):
- hsa-miR-149-5p
- hsa-miR-6785-5p
- hsa-miR-6130
- hsa-let-7e-5p
- hsa-miR-4728-5p
- hsa-miR-1321
- hsa-let-7c-5p
- hsa-miR-4755-3p
- hsa-miR-4756-5p
- hsa-let-7b-5p
- hsa-miR-34a-5p
- hsa-miR-6504-5p
- hsa-miR-6840-3p
- hsa-miR-6888-5p
- hsa-miR-17-5p
- hsa-miR-26a-5p
- hsa-miR-127-5p
- hsa-let-7a-5p
- hsa-miR-665
- hsa-miR-410-5p
- hsa-miR-186-5p
- hsa-miR-655-5p
- hsa-miR-4515
- hsa-miR-202-3p
- hsa-miR-4739
- hsa-miR-6795-3p
- hsa-miR-6851-5p
- hsa-miR-30a-5p
- hsa-miR-4520-5p
- hsa-miR-3689d
- hsa-miR-4794
- hsa-miR-6778-3p
- hsa-miR-219b-3p
- hsa-miR-4700-3p
- hsa-miR-149-3p
- hsa-miR-4802-5p
- hsa-miR-3609
- hsa-miR-302f
- hsa-miR-20a-5p
- hsa-miR-4796-3p
- hsa-miR-106a-5p
- hsa-miR-323b-5p
- hsa-miR-6133
- hsa-miR-664a-5p
- hsa-miR-30c-5p
- hsa-miR-548ah-5p
- hsa-miR-20b-5p
- hsa-let-7g-5p
- hsa-miR-4668-3p
- hsa-miR-100-5p
- hsa-miR-6883-5p
- hsa-miR-24-3p
- hsa-miR-484
- hsa-miR-8068
- hsa-miR-4768-3p
- hsa-miR-3184-5p
- hsa-miR-4500
- hsa-let-7d-5p
- hsa-miR-101-3p
- hsa-miR-155-5p
- hsa-miR-3169
- hsa-miR-494-5p
- hsa-let-7f-5p
- hsa-miR-4316
- hsa-miR-4510
- hsa-miR-30d-5p
- hsa-miR-526b-3p
- hsa-let-7i-5p
- hsa-miR-7843-3p
- hsa-miR-342-3p
- hsa-miR-211-5p
- hsa-miR-30b-5p
- hsa-miR-6887-3p
- hsa-miR-5006-5p
- hsa-miR-6768-5p
- hsa-miR-1294
- hsa-miR-4328
- hsa-miR-519d-3p
- hsa-miR-6826-3p
- hsa-miR-193b-3p
- hsa-miR-582-5p
- hsa-miR-4672
- hsa-miR-6129
- hsa-miR-3064-5p
- hsa-miR-6083
- hsa-miR-4534
- hsa-miR-30e-5p
- hsa-miR-33a-3p
- hsa-miR-6873-5p
- hsa-miR-6807-5p
- hsa-miR-6127
- hsa-miR-106b-5p
- hsa-miR-4458
- hsa-miR-425-5p
- hsa-miR-2276-5p
- hsa-miR-423-5p
- hsa-miR-93-5p
- hsa-miR-8082
- hsa-miR-98-5p
